PMC5189935-pmed.1002201.s013.xlsx-HR-HER2- Amplification-3Q26 31 ERBB2
Homo sapiens, Enrichr library Rummagene kinases

Study: PMC5189935
Set type: gene sets mined from supplementary tables of open-access papers
Resource: https://rummagene.com/

Genes (180):
ABCC5, ABCF3, ACAP2, ACTL6A, ACTRT3, ADIPOQ, AHSG, ALG3, AP2M1, APOD, ARL14, ATP11B, ATP13A3, ATP13A4, ATP13A5, B3GALNT1, B3GNT5, BCHE, BCL6, BDH1, CAMK2N2, CCDC39, CCDC50, CEP19, CHRD,
CLCN2, CLDN1, CLDN11, CLDN16, CPN2, CRYGS, DCUN1D1, DGKG, DLG1, DNAJB11, DNAJC19, DRC9, DVL3, DYNLT2B, ECE2, ECT2, EHHADH, EIF2B5, EIF4A2, EIF4G1, EIF5A2, EPHB3, ETV5, FAM131A, FAM43A,
FBXO45, FETUB, FGF12, FNDC3B, FXR1, FYTTD1, GHSR, GMNC, GNB4, GOLIM4, GP5, GPR160, HES1, HRG, IGF2BP2, IL1RAP, KCNMB2, KCNMB3, KLHL24, KLHL6, KNG1, KPNA4, LAMP3, LIPH, LMLN,
LPP, LRCH3, LRRC15, LRRC31, LRRC34, LRRIQ4, LSG1, MAP3K13, MAP6D1, MASP1, MB21D2, MCCC1, MECOM, MELTF, MFN1, MRPL47, MUC20, MUC4, MYNN, NAALADL2, NCBP2, NCBP2L, NCEH1, NDUFB5, NLGN1,
NMD3, NRROS, OPA1, OSTN, OTOL1, P3H2, PAK2, PARL, PCYT1A, PDCD10, PEX5L, PHC3, PIGX, PIGZ, PIK3CA, PLAAT1, PLD1, POLR2H, PPM1L, PPP1R2, PPP1R2B, PPP1R2P1, PRKCI, PSMD2, RFC4,
RNF168, RPL22L1, RPL35A, RPL39L, RTP1, RTP2, RTP4, RUBCN, SAMD7, SEC62, SENP2, SENP5, SERPINI1, SERPINI2, SI, SKIL, SLC2A2, SLC51A, SLC7A14, SLITRK3, SMCO1, SOX2, SPATA16, SPTSSB, SST,
ST6GAL1, TBCCD1, TBL1XR1, TFRC, THPO, TM4SF19, TMEM207, TMEM212, TMEM41A, TMEM44, TNFSF10, TNIK, TNK2, TP63, TPRG1, TRA2B, TTC14, UBXN7, USP13, UTS2B, VPS8, VWA5B2, WDR49, WDR53, XXYLT1,
YEATS2, ZBBX, ZDHHC19, ZMAT3, ZNF639
